Organism: Homo sapiens
Source: DisGeNET, all sources
Class: Neoplastic Process

Score 0.1 to 0.3 (1):
PAX5

Score below 0.1, mostly text-mined (6):
DES, DNMT3A, EZH2, S100A1, S100B, TPO

Disease: LEUKEMIA, ACUTE LYMPHOBLASTIC, SUSCEPTIBILITY TO, 3
UMLS: C3809874
